Set: caspase binding
Species: Homo sapiens
Database: Harmonizome dataset GO Molecular Function Annotations 2023
Description: Interacting selectively and non-covalently with a caspase family protein. (Gene Ontology, GO_0089720)
Link: http://amigo.geneontology.org/amigo/term/GO:0089720
Set type: molecular function
Association: gene-molecular function associations from curated gene annotations
Measurement: association by literature curation

Genes (14):
BCL2L10, BFAR, CARD16, CARD17P, CARD18, CASP1, CTSG, FADD, MAGEA3, NLRC4, NLRP7, NOL3, RIOK3, RIPK2
